# regulation of proteolysis

Organism: Dictyostelium discoideum
Source: Gene Ontology annotations
Aspect: biological process
Evidence codes: IBA biological aspect of ancestor; IDA direct assay; ISS sequence or structural similarity

Any process that modulates the frequency, rate or extent of the hydrolysis of a peptide bond or bonds within a protein.

Genes annotated directly (3):
- nedd8 (ubiquitin-like protein Nedd8): involved in, ISS; IBA
- cpiA (cystatin A1): involved in, IDA PMID:15255188
- cpiB (cystatin A2): involved in, IDA PMID:15255188

Genes annotated directly: involved in, IBA (4):
- DDB_G0272975 (hypothetical protein)
- DDB_G0292428 (hypothetical protein)
- DDB_G0279425 (hypothetical protein)
- DDB_G0272214 (hypothetical protein)

Further genes annotated to more specific terms (3):
calA, cf50-1, cf50-2

Identifier: GO:0030162
Synonyms: regulation of peptidolysis
Parent terms: is a regulation of protein metabolic process
Regulates: regulates proteolysis
Child terms with annotated genes: negative regulation of proteolysis (3)
